Gene set: BL2485 (WNT9B)
Species: Homo sapiens
Database: Harmonizome dataset NURSA Protein Complexes
Set type: protein complex
Association: protein-protein complex associations by identification of protein in complex recovered using IP-MS
Measurement: protein complex by immuno-precipitation followed by mass spectrometry

Genes (47):
- ACTG1 (actin gamma 1)
- DNTTIP1 (deoxynucleotidyltransferase terminal interacting protein 1)
- DCD (dermcidin)
- TUBA3E (tubulin alpha 3e)
- CAP1 (cyclase associated actin cytoskeleton regulatory protein 1)
- MIDEAS (mitotic deacetylase associated SANT domain protein)
- GCC1 (GRIP and coiled-coil domain containing 1)
- NUMA1 (nuclear mitotic apparatus protein 1)
- LOC100132057
- WTAP (WT1 associated protein)
- SASH1 (SAM and SH3 domain containing 1)
- H2BC10 (H2B clustered histone 10)
- TUBB6 (tubulin beta 6 class V)
- GLI1 (GLI family zinc finger 1)
- HSPB1 (heat shock protein family B (small) member 1)
- FHL3 (four and a half LIM domains 3)
- HSPA1B (heat shock protein family A (Hsp70) member 1B)
- U2AF1 (U2 small nuclear RNA auxiliary factor 1)
- HSPA1L (heat shock protein family A (Hsp70) member 1 like)
- RPS4Y1 (ribosomal protein S4 Y-linked 1)
- TUBB (tubulin beta class I)
- NUDT21 (nudix hydrolase 21)
- FHOD1 (formin homology 2 domain containing 1)
- DNAH5 (dynein axonemal heavy chain 5)
- PBRM1 (polybromo 1)
- FLNA (filamin A)
- MAST1 (microtubule associated serine/threonine kinase 1)
- PCBP2 (poly(rC) binding protein 2)
- TPD52 (tumor protein D52)
- RAB36 (RAB36, member RAS oncogene family)
- HSPA6 (heat shock protein family A (Hsp70) member 6)
- HK2 (hexokinase 2)
- RPS14 (ribosomal protein S14)
- FAM218A (family with sequence similarity 218 member A)
- RUVBL2 (RuvB like AAA ATPase 2)
- HSPA5 (heat shock protein family A (Hsp70) member 5)
- CPSF6 (cleavage and polyadenylation specific factor 6)
- CHRNA6 (cholinergic receptor nicotinic alpha 6 subunit)
- SQSTM1 (sequestosome 1)
- ARHGAP17 (Rho GTPase activating protein 17)
- WRNIP1 (WRN helicase interacting protein 1)
- TUBB4B (tubulin beta 4B class IVb)
- LMNA (lamin A/C)
- MFSD6L (major facilitator superfamily domain containing 6 like)
- ACTG2 (actin gamma 2, smooth muscle)
- NCKAP1 (NCK associated protein 1)
- HSPA8 (heat shock protein family A (Hsp70) member 8)
